InterPro Predicted Protein Domain Annotations
Organism: Homo sapiens
Source: Harmonizome
Protein domains predicted for gene products based on sequence similarity to known domain signatures

## Mandelate racemase/muconate lactonizing enzyme/methylaspartate ammonia-lyase
Genes: ENOSF1

## Plasminogen activator inhibitor-2
Genes: SERPINB2

## Lymphocyte function associated antigen 3
Genes: CD58

## Mannose-6-phosphate isomerase
Genes: MPI

## Opioid growth factor receptor repeat
Genes: OGFR

## ABC transporter, G1
Genes: ABCG1

## Angiotensin II receptor type 1
Genes: AGTR1

## SKI-interacting protein, SKIP
Genes: SNW1

## Sorting nexin-5
Genes: SNX5

## Eukaryotic translation initiation factor 4E transporter
Genes: EIF4ENIF1

## Polyamine biosynthesis domain, conserved site
Genes: SMS, SRM

## Tight junction protein ZO-2
Genes: TJP2

## Filamin-B
Genes: FLNB

## Dynein associated protein
Genes: DCTN1

## Endoribonuclease YbeY, conserved site
Genes: YBEY

## Equilibrative nucleoside transporter 3
Genes: SLC29A3

## Phosphofructokinase, conserved site
Genes: PFKL, PFKM, PFKP

## Septin 2
Genes: SEPTIN2

## Taste receptor type 2 member 7
Genes: TAS2R7

## Kinase associated domain 1 (KA1)
Genes: MARK1, MARK2, MARK3, MARK4, MELK

## Nucleoside phosphorylase domain
Genes: MTAP, PNP, UPP1, UPP2

## Activity-regulated cytoskeleton-associated protein
Genes: ARC

## Transmembrane protein 251
Genes: LYSET

## Diacylglycerol O-acyltransferase 1
Genes: DGAT1

## Nuclear coactivator
Genes: NCOA4

## Thyrotropin-releasing hormone receptor
Genes: TRHR

## Haem NO binding associated
Genes: GUCY1A2, GUCY1A1, GUCY1B1, GUCY2D, GUCY2F

## UDP-glucose:Glycoprotein Glucosyltransferase
Genes: UGGT1, UGGT2

## Stathmin family
Genes: STMN1, STMN2, STMN3, STMN4, STMND1

## Hepatocellular carcinoma-associated protein TD26
Genes: ANGPTL8

